Organism: Drosophila melanogaster
Source: Alliance of Genome Resources curated wild-type expression

Genes expressed here (8):
- Doc1 (Dorsocross1): (embryonic stage 13, immunohistochemistry) PMID:12783790; (embryonic stage 16, immunohistochemistry) PMID:12783790; 8 more
- Doc2 (Dorsocross2): (embryonic stage 12, immunohistochemistry) PMID:12783790; (embryonic stage 11, immunohistochemistry) PMID:12783790; 8 more
- Doc3 (Dorsocross3): (embryonic stage 11, immunohistochemistry) PMID:12783790; (embryonic stage 15, immunohistochemistry) PMID:12783790; 8 more
- en (engrailed): (embryonic stage 8, immunohistochemistry) PMID:1720017; (embryonic stage 11, immunohistochemistry) PMID:1720017; 4 more
- gsb (gooseberry): (blastoderm stage, immunohistochemistry) PMID:8096813; (blastoderm stage, in situ reporter) PMID:8096813
- ph-d (polyhomeotic distal): (embryonic stage 8, RNA in situ) PMID:28305949; (embryonic stage 9, RNA in situ) PMID:28305949; 3 more
- ph-p (polyhomeotic proximal): (early extended germ band stage, RNA in situ) PMID:28305949; (embryonic stage 11, RNA in situ) PMID:28305949; 3 more
- wg (wingless): (embryonic stage 9, RNA in situ) PMID:1720017; (embryonic stage 9, immunohistochemistry) PMID:1720017; 5 more

Further genes annotated to more specific terms (35):
abd-A, Abd-B, Antp, cad, CdGAPr, Dfd, dpp, eve, exd, eya, fkh, FoxK, ftz, Hmgcr, kn, Kr, lab, lncRNA:iab4, lncRNA:iab8, mir-iab-4, mir-iab-8, Mnn1, mod, nub, opa,
pdm2, salm, Scr, shf, shn, srp, T48, tsg, tsh, Ubx

Structure: parasegment
Metameric unit of a Drosophila embryo whose boundaries are the compartment boundaries that run through the middle of adjacent segments, parallel to the segment boundaries.
Identifier: FBbt:00000138
Parent terms: is a anterior-posterior subdivision of organism; part of embryo
Child terms with annotated genes: parasegment 1 (4); parasegment 2 (9); parasegment 3 (9); parasegment 4 (12); parasegment 5 (7); parasegment 6 (8); parasegment 7 (12); parasegment 8 (10); parasegment 9 (8); parasegment 10 (12); parasegment 11 (9); parasegment 12 (13); parasegment 13 (9); parasegment 14 (11); parasegment 15 (7)
